# Abnormal hemoglobin concentration

Organism: Homo sapiens
Source: Human Phenotype Ontology gene annotations

Any deviation from the normal concentration of hemoglobin in the blood.

Genes with this phenotype in their diseases (2):
- AMN (amnion associated transmembrane protein): Imerslund-Gräsbeck syndrome (ORPHA:35858, frequent)
- CUBN (cubilin): Imerslund-Gräsbeck syndrome (ORPHA:35858, frequent)

Further genes annotated to more specific terms (20):
- BPGM (bisphosphoglycerate mutase)
- EGLN1 (egl-9 family hypoxia inducible factor 1)
- EPAS1 (endothelial PAS domain protein 1)
- EPO (erythropoietin)
- EPOR (erythropoietin receptor)
- HBA1 (hemoglobin subunit alpha 1)
- HBA2 (hemoglobin subunit alpha 2)
- HBB (hemoglobin subunit beta)
- JAK2 (Janus kinase 2)
- KCNN4 (potassium calcium-activated channel subfamily N member 4)
- KLF1 (KLF transcription factor 1)
- MADD (MAP kinase activating death domain)
- OAS2 (2'-5'-oligoadenylate synthetase 2)
- PGK1 (phosphoglycerate kinase 1)
- PIEZO1 (piezo type mechanosensitive ion channel component 1 (Er blood group))
- PKLR (pyruvate kinase L/R)
- RBSN (rabenosyn, RAB effector)
- SH2B3 (SH2B adaptor protein 3)
- SLC4A1 (solute carrier family 4 member 1 (Diego blood group))
- VHL (von Hippel-Lindau tumor suppressor)

Identifier: HP:0020061
Synonyms: Abnormal haemoglobin concentration; Abnormal Hb concentration
Parent terms: is a Abnormal erythrocyte morphology
Child terms with annotated genes: Increased circulating hemoglobin concentration (14); Decreased hemoglobin concentration (6)
